# complex cortical dysplasia with other brain malformations 6

Organism: Danio rerio
Source: Alliance of Genome Resources disease annotations
Evidence codes: IEA electronic annotation

A complex cortical dysplasia with other brain malformations that has material basis in autosomal dominant inheritance of heterozygous mutation in the tubulin beta class I (TUBB) gene on chromosome 6p21.

Associated genes (1):
- tubb5 (tubulin, beta 5): implicated via orthology, IEA based on TUBB (Hsa)

Identifier: DOID:0090136
Synonyms: CDCBM6
Parent terms: is a autosomal dominant disease; is a complex cortical dysplasia with other brain malformations
